# glycerophospholipid metabolic process

Organism: Pseudomonas aeruginosa PAO1
Source: Gene Ontology annotations
Aspect: biological process
Evidence codes: IEA electronic annotation

The chemical reactions and pathways involving glycerophospholipids, any derivative of glycerophosphate that contains at least one O-acyl, O-alkyl, or O-alkenyl group attached to the glycerol residue.

Genes annotated directly (1):
- gpsA (glycerol-3-phosphate dehydrogenase): involved in, IEA

Further genes annotated to more specific terms (19):
pgpA PA5488 PA3958 dgkA PA4339 pgsA psd PA2155 lptA cls cdsA PA3267 PA0358 PA5310 plsB PA5002 PA4351 PA2537 PA3818

Identifier: GO:0006650
Synonyms: glycerophospholipid metabolism; phosphoglyceride metabolic process; phosphoglyceride metabolism
Parent terms: is a phospholipid metabolic process; is a glycerolipid metabolic process
Child terms with annotated genes: GPI anchor metabolic process (3); phosphatidylethanolamine metabolic process (1); CDP-diacylglycerol metabolic process (3); phosphatidylglycerol metabolic process (5); phosphatidic acid metabolic process (6); glycerophospholipid biosynthetic process (19); phosphatidylinositol metabolic process (1)
